Organism: Rattus norvegicus
Source: miEAA, GO Annotations indirect mature

microRNAs (1):
rno-miR-138-5p

microRNA set: carboxylic ester hydrolase activity (GO:0052689)
